# TG(14:0/20:3(5Z,8Z,11Z)/20:5(5Z,8Z,11Z,14Z,17Z))

Organism: Homo sapiens
Source: Harmonizome dataset HMDB Metabolites of Enzymes
Set type: metabolite
Association: protein-metabolite associations by manual literature curation
Measurement: association by literature curation

Genes (34):
- APOA1 (apolipoprotein A1)
- APOA4 (apolipoprotein A4)
- APOA5 (apolipoprotein A5)
- APOB (apolipoprotein B)
- APOC3 (apolipoprotein C3)
- APOE (apolipoprotein E)
- CD36 (CD36 molecule (CD36 blood group))
- CEL (carboxyl ester lipase)
- CES1 (carboxylesterase 1)
- CETP (cholesteryl ester transfer protein)
- CPT1A (carnitine palmitoyltransferase 1A)
- CPT1B (carnitine palmitoyltransferase 1B)
- CPT2 (carnitine palmitoyltransferase 2)
- DGAT1 (diacylglycerol O-acyltransferase 1)
- DGAT2 (diacylglycerol O-acyltransferase 2)
- LIPA (lipase A, lysosomal acid type)
- LIPC (lipase C, hepatic type)
- LIPE (lipase E, hormone sensitive type)
- LIPF (lipase F, gastric type)
- LIPG (lipase G, endothelial type)
- LPL (lipoprotein lipase)
- MGLL (monoglyceride lipase)
- MOGAT1 (monoacylglycerol O-acyltransferase 1)
- MOGAT2 (monoacylglycerol O-acyltransferase 2)
- MOGAT3 (monoacylglycerol O-acyltransferase 3)
- MTTP (microsomal triglyceride transfer protein)
- P4HB (prolyl 4-hydroxylase subunit beta)
- PLB1 (phospholipase B1)
- PNLIP (pancreatic lipase)
- PNLIPRP1 (pancreatic lipase related protein 1)
- PNLIPRP2 (pancreatic lipase related protein 2 (gene/pseudogene))
- PNPLA3 (patatin like domain 3, 1-acylglycerol-3-phosphate O-acyltransferase)
- PNPLA4 (patatin like domain 4, phospholipase and triacylglycerol lipase)
- SLC27A1 (solute carrier family 27 member 1)

Link: http://www.hmdb.ca/metabolites/HMDB42447
